# MP_RETROGNATHIA

Organism: Mus musculus
Source: MSigDB 2026.2.Mm, Mammalian Phenotype Ontology

abnormal posterior-shifted positioning of the upper or lower jaw relative to the facial skeleton and soft tissues; a type of malocclusion, that is, misalignment of the teeth caused by abnormal positioning of the jaws; the mandible is more frequently affected than the maxilla

Members (8):
Cask, Col27a1, Col2a1, Fgfr2, Fgfr3, Tcof1, Tgfb2, Vax1

Exact source: MP:0004282
